chemical compound accumulation: decreased (N(2)-acetyl-L-ornithine)
Saccharomyces cerevisiae S288C, Saccharomyces Genome Database phenotype annotations

Parent terms: is a chemical compound accumulation: decreased

Genes whose perturbation gives this phenotype (5):
- PUS2 (pseudouridine synthase PUS2): null, systematic mutation set PMID:20610602
- MET22 (3'(2'),5'-bisphosphate nucleotidase): null, systematic mutation set PMID:20610602
- HSP12 (lipid-binding protein HSP12): null, systematic mutation set PMID:20610602
- HOT1 (Hot1p): null, systematic mutation set PMID:20610602
- MSB2 (Msb2p): null, systematic mutation set PMID:20610602
